Lestaurtinib
Homo sapiens, DSigDB

Evidence: PubChem bioassay activity

Targets (6):
- AR (androgen receptor): Potency 2.9849 uM; AR Potency (uM) 3.48017 uM
- CYP19A1 (cytochrome P450 family 19 subfamily A member 1): Potency 2.1132 uM
- TDP1 (tyrosyl-DNA phosphodiesterase 1): Potency 0.2986 uM; Potency 0.3759 uM
- MTOR (mechanistic target of rapamycin kinase): Potency 1.8275 uM; Potency 14.5161 uM
- AHR (aryl hydrocarbon receptor): Potency 0.5308 uM
- HTT (huntingtin): Potency 1.5849 uM
